SAFB (scaffold attachment factor B)
Homo sapiens, ChEA3 tissue library, muscle

Content: genes co-expressed with the factor in samples of this tissue

Co-expressed genes (300):
CHERP, CNOT3, KRI1, CLASRP, KMT2B, XRCC1, RFX1, CEP131, PTOV1, DAZAP1, GGA3, XAB2, PELP1, SAFB2, MARK2, LRCH4, CTB-50L17.10, SYMPK, DCAF15, NCOA5, PRCC, PTPN23, DNM2, CCDC124, CCAR2,
PPAN, ZNF212, TRMT1, TSC2, NOC4L, CASC3, BRD4, CCDC9, TJAP1, REXO1, ZNF282, SCAF4, SF1, SF3A1, BRME1, TUT1, POM121, CHAF1A, ILF3, HCFC1, DDX51, ZNF384, UBE2M, ATXN2L, SF3A2,
ZNF777, CIZ1, SCRIB, ZNF653, CABLES2, DDX54, SAP130, MBD6, SCAF1, TERF2, UBTF, SSRP1, SMARCA4, KHSRP, CPSF7, RNF44, HNRNPM, NCOR2, FBRS, ZNF692, POLRMT, MAP7D1, HNRNPUL2-BSCL2, KHK, PRR12,
PRPF6, BCL2L12, CLK2, SETD1A, NCAPH2, INPP5E, EIF4G1, GPS1, ACIN1, AUP1, PHRF1, SNRNP200, INO80E, PRKRIP1, GAL3ST1, AKAP8L, LENG1, PPP6R1, KIF17, MBD1, RNF167, HNRNPD, PAF1, AAMP, ATN1,
ZNF444, TCOF1, RNPS1, PRRC2A, CXXC1, SRRT, SMPD4, TRIM28, KLC2, TMEM39B, BRPF1, FBRSL1, TAB1, RBM42, THOP1, EIF2B4, PPFIA3, RALGDS, BICRA, CASKIN2, EIF1, SNAPC4, FUS, UBA1, MTA1,
RP11-15K19.2, NFRKB, POM121C, NUP62, WBP2, DMAP1, ACTR5, GIGYF1, LARP1, RANBP3, WBP11, SNRNP70, UBE2J2, NT5C3AP1, ZNF335, DPH7, ZNF202, MAML1, TBC1D10B, PABPN1, MED12, HNRNPUL1, RBM17, CPSF1, BRD3,
GIT1, PATZ1, TMEM161A, UPF1, TCEA2, TTLL4, PRMT1, SUPT6H, ZNF446, ZC3H18, DUS3L, ARHGAP33, HROB, CRACDL, AURKC, TELO2, DOT1L, EPN1, PRRC2B, PRRG2, TOR2A, COPS6, BCL9, BDP1P, RBM10,
FARSA, RP11-762I7.5, YBX3, MED16, AC073109.2, PEX14, RP11-497J7.2, RP3-369A17.6, TBC1D13, NOLC1, HSPBP1, SART1, RP11-793H13.10, SRCAP, NUP214, UBE2O, DTX2P1, RERE, ZNF362, RHOT2, TOP3B, TUBB4A, AC002985.3, DUS1L, CRAMP1,
ZHX1-C8orf76, USP20, GSE1, CAPN14, RPAP1, ZAP70, ZNF775, PIAS4, AC008074.1, ATAD3A, POLDIP3, ANO8, SLC6A13, ATG4B, RAVER1, SIN3B, ANP32B, PMF1-BGLAP, TFPT, COASY, BAZ2A, SGTA, DNTTIP1, PKN3, NELFA,
ESS2, MDC1, ARID1A, SPOUT1, RHPN1, ZMIZ2, AXIN1, PHF8, RASAL3, CDAN1, SUPT5H, HLA-DOB, CSNK1D, ARMC7, NELFCD, TSNARE1, KAT2A, CDIP1, NRBP1, TBL3, NELFB, PYGO2, EIF5B, MLLT1, RAB11B,
FOXP4, CDK11A, CYP2T1P, ARPC4-TTLL3, SGF29, RABL6, DDRGK1, SUFU, ARHGEF16, ZC3H3, PPP2R1A, NOP2, BEND5, GNAS, KHDRBS1, POLD1, MGRN1, RRP12, NFKBIB, INTS1, WDR6, RNF126, ZNF316, MEN1, TAF1C,
ELL3, MORC2, NFYC, SRRM2, NCOA6, U2AF2, NASP, PQBP1, DHX38, ZNF74, MRPL4, INTS11, MIER2, ERAL1, TRMT2A, TRABD, KAT5, SMG7, LHPP, ANAPC2, MARK4, ANKRD13B, NSMCE4A, RANBP10, ZCCHC3
